# microtubule bundle

Organism: Xenopus tropicalis
Source: Gene Ontology annotations
Aspect: cellular component
Evidence codes: IBA biological aspect of ancestor

An arrangement of closely apposed microtubules running parallel to each other.

Genes annotated directly (1):
- mtcl1 (microtubule crosslinking factor 1): is active in, IBA

Identifier: GO:0097427
Synonyms: microtubule fascicle
Parent terms: is a cellular anatomical structure; part of cytoskeleton
